Set: MP_ABNORMAL_IGG1_LEVEL
Species: Mus musculus
Database: MSigDB 2026.2.Mm, Mammalian Phenotype Ontology
Description: deviation from the normal levels of immunoglobulin class G1 level
Exact source: MP:0020175

Members (195):
Abcb1a, Adcy9, Adgrg3, Aicda, Akap13, Arhgef4, Arid3a, Ash1l, Atp11c, Bach2, Batf, Bcl6, Bhlhe40, Birc3, Bmal1, Btla, Btn2a2, C3ar1, Cabin1, Cacnb4, Card11, Ccl2, Ccr4, Ccr5, Ccr7,
Cd19, Cd207, Cd22, Cd274, Cd28, Cd36, Cd37, Cd40, Cd40lg, Cd79a, Cd79b, Cd81, Cd83, Cdkn1a, Clec4a2, Cmah, Cr2, Cyld, Dbnl, Dlk1, Dll1, Dusp4, Efhd2, Ercc6l2, Fas,
Fasl, Fcer1g, Fcer2a, Fcgr2b, Fcmr, Fcrla, Fcrlb, Flg, Fli1, Fnip1, Foxp3, Fpr2, Gabpb2, Gadd45a, Gcnt3, Gimap5, Glt8d2, Gpr132, H2-Ab1, H2-Oa, Hells, Hoxc4, Hrh4, Icos, Icosl,
Ifit2, Ifnar2, Ifng, Igha, Ighg1, Ighm, Igll1, Ikzf3, Il10, Il13, Il13ra1, Il17a, Il2, Il21, Il21r, Il2ra, Il2rb, Il4, Il4ra, Il5ra, Il6st, Irf4, Itfg2, Itpkb, Jak1,
Klra8, Lair1, Lat, Lax1, Lck, Lta, Ltb, Lyn, Map3k8, Map4k3, Map4k5, Mavs, Mbl1, Mir150, Mir155, Msh2, Mybl1, Myd88, Nedd4, Nfatc1, Nfatc2, Nfil3, Nfkb1, Nfkb2, Nfkbia,
Nfkbid, Nfkbie, Nhej1, Niban3, Nlrp10, Nup98, Pax5, Pik3cd, Pkn1, Polq, Pou2af1, Pou2f2, Ppia, Prkcd, Prkd2, Pstpip2, Ptgs2, Ptpn22, Pvr, Rasgrp1, Rasgrp3, Rcc1l, Rel, Rela, Retnla,
Retnlb, Rfx5, Rgs13, Rif1, Rnf128, Rnf168, Rnf8, Rragc, Rsad2, Ruvbl2, Sash3, Sdc1, Sema4b, Sh2d1a, Sh2d3c, Sh3bp2, Spib, Spns2, Sppl2a, Stat6, Syk, Tank, Tcirg1, Tlr7, Tlr8,
Tnf, Tnfrsf13b, Tnfrsf13c, Tnfrsf1a, Tnfrsf21, Tnfsf10, Tnfsf13, Tnip1, Traf3ip2, Traf5, Tyk2, Uxs1, Vav1, Vav2, Xbp1, Zap70, Zc3h12a, Zeb1, Zfp574, Zscan10
